# positive regulation of blood pressure

Organism: Homo sapiens
Source: miEAA, miRPathDB GO Biological process mature

microRNAs (2):
hsa-miR-199a-5p, hsa-miR-31-3p
